superoxide
Homo sapiens, Harmonizome dataset GeneRIF Biological Term Annotations

An oxygen radical that has formula O2. (Chemical Entities of Biological Interest Ontology, CHEBI_18421)

Set type: biological term
Association: gene-biological term associations from literature-supported statements describing functions of genes
Measurement: association by literature curation

Genes (143):
PRKN, PRG2, LGALS7, ARG1, MPST, ITGA2B, CRP, OXT, CALR, TNF, EIF4E, CCL2, COQ10A, NOS2, CLEC7A, NCF4, PPARG, PRKCA, HVCN1, MRRF, LCN2, PRKCB, IGFBP7, ENTPD1, MMP13,
SELENOH, TRA, FURIN, JUN, MPO, CLCN3, SLC9A1, SNCA, APOE, CSF3, NOX5, CYBB, SDHA, EDN1, CCR2, PRKCD, G6PD, NOX4, PRKAA1, CYSLTR2, ATOX1, ARG2, AIFM1, CAT, VAV1,
NCF1C, HRAS, TAFAZZIN, BAK1, CEBPA, FPR3, GSR, NFKB1, CCL11, SOD1, NUAK2, CYP1A1, COX17, EGR1, BAX, GSTA1, BCL2, NOS3, PIK3CG, TLR4, COQ7, FGF2, CYBA, C3, SRR,
ADIPOQ, CYP1B1, DUOX2, MAPK14, IL1B, KCNN4, SOX10, ITGB3, CCL24, AKT1, SDC1, GSTM1, CCL26, PTEN, MAPK1, NOX1, COQ2, KCNH2, HLA-DRA, MMP9, RNF19A, NCF1, SIRT1, CFL1, PON2,
CBS, NQO1, MAPK3, RGN, CASP3, IDO1, CCS, MAP3K7, NOS1, HSPB1, PON3, SOD2, PLA2G6, PLAUR, MTOR, XIAP, PAK1, IL1RN, IFNG, SEMA7A, NOX3, MCL1, MIR212, HMOX1, CD207,
MAPK8, OLR1, SP1, FOXO3, GPX1, APP, CCN6, GCH1, HBP1, AGT, PON1, TP53, PARK7, RAC1, SOD3, MMP2, NCF2, PTGS2
